Curated Gene Ontology annotations of one organism
Evidence codes: IGI genetic interaction; ISS sequence or structural similarity

cytoplasmic translational elongation (biological process, GO:0002182)
- TEF3 (Elongation factor 3): involved in, IGI with UniProtKB:P16521 PMID:39247690

homologous chromosome orientation in meiotic metaphase I (biological process, GO:0031619)
- KRE28 (Outer kinetochore KNL1 complex subunit KRE28): involved in, ISS

regulation of meiosis I spindle assembly checkpoint (biological process, GO:1905325)
- KRE28: involved in, ISS

ATP hydrolysis activity (molecular function, GO:0016887)
- TEF3: enables, ISS
- SSB1 (Ribosome-associated molecular chaperone SSB1): enables, ISS

protein serine kinase activity (molecular function, GO:0106310)
- HOG1 (Mitogen-activated protein kinase HOG1): enables, ISS

signal peptidase activity (molecular function, GO:0009003)
- SEC11 (Signal peptidase complex catalytic subunit SEC11): enables, ISS

translation elongation factor activity (molecular function, GO:0003746)
- TEF3: enables, IGI with UniProtKB:P16521 PMID:39247690

Knl1/Spc105 complex (cellular component, GO:0180019)
- KRE28: part of, ISS

cytoplasm (cellular component, GO:0005737)
- SHE2 (SWI5-dependent HO expression protein 2): located in, ISS
- DEF1 (RNA polymerase II degradation factor 1): located in, ISS
- SSB1: located in, ISS
- TDA2 (Topoisomerase I damage affected protein 2): located in, ISS

endoplasmic reticulum membrane (cellular component, GO:0005789)
- SEC11: located in, ISS

kinetochore (cellular component, GO:0000776)
- KRE28: located in, ISS

mitochondrial inner membrane (cellular component, GO:0005743)
- INA17 (Inner membrane assembly complex subunit 17): located in, ISS

mitochondrion (cellular component, GO:0005739)
- CCM1 (Mitochondrial 15S rRNA processing factor CCM1): located in, ISS
- SHE10 (Outer spore wall assembly protein SHE10): located in, ISS

nucleus (cellular component, GO:0005634)
- KRE28: located in, ISS
- SHE2: located in, ISS
- DEF1: located in, ISS

vacuolar membrane (cellular component, GO:0005774)
- ZYRO0G12540g (Vacuolar membrane protease): located in, ISS

Organism: Zygosaccharomyces rouxii
